# layer 6 of PaS

Organism: Mus musculus
Source: Enrichr library Allen Brain Atlas
Set type: genes expressed above or below the brain average in a brain structure
Resource: http://www.brain-map.org/

Up-regulated or higher (301):
Uncx, Bmp8a, Agxt2, Wnt10a, C8ORF34, Cyb561, Spint1, Elovl7, Grm3, Arhgap25, Dlg1, Agbl1, Efna1, Gzf1, Abca8b, Igfbp4, Nr4a1, Syce2, Hsd11b2, Cbr3, Msr1, Prss12, Id2, Hsd17b6, Arx,
Spib, St3gal1, Usp36, Clu, Chrd, Col5a1, Mmp16, Nr4a2, Pitx3, Mphosph6, H1f6, Lrrc8b, Mmp17, Unc13b, Erf, Xkr7, Ndst3, Airim, Rell1, Fezf2, Vkorc1l1, Tcf4, Arhgap28, Chsy3, Slc1a2,
Bmp3, Nfix, Ykt6, Zfp830, Itgb7, Dtx1, Olig2, Nxph3, Top2b, Etv5, Mbnl2, Aldh1b1, KIAA1107, Pla2g3, Rgs3, KIAA1217, Slc25a47, Hoxc10, Or5ar1, Psd3, Ttc9b, Ccn2, Col4a4, Ankrd29, Dok5,
Tekt5, Ash1l, Vcam1, Cr1l, Galnt9, Mfsd2b, Trpc4, Net1, C17ORF89, Asap1, E2f1, Msrb2, Hic1, Brd9, Tle3, Nr3c2, Mical2, Lsm11, Erbin, Cd6, Pacs1, Shisa5, Stx1a, Nmd3, Fbxl5,
Khdrbs3, Tbc1d24, Sulf2, Qtman, Rab26, Gxylt2, CXORF65, Pde9a, Soat2, Gpr161, Fbln2, Setd4, Pop4, Dsg2, Pcsk5, Cpt1c, Trdmt1, Id3, Tmem236, Lipm, Zswim5, Rprm, KIAA1804, Plxna2, Grp,
Stard6, Cd34, Blnk, Gpd2, Rock2, Slc14a2, Cdh11, Thbs4, Gale, Mybl1, Cort, Fbxl16, Tbr1, Loxl2, Slamf6, Abtb1, Sh3gl3, C1ORF106, Alpk2, Atp7a, Cap1, Pafah1b1, Rbm18, Cdh18, Dhh,
Pkhd1l1, Trim59, Cnot7, Cdkn1a, Atp12a, Parvg, Cntnap4, Cobll1, Ubxn2b, Tslp, Tmem200a, Cckbr, Jam3, Itga5, Gmpr2, Pak5, C8ORF46, Prrg4, Myh4, Tube1, Ube2i, Bpifa2, Cc2d1b, Lyg1, Rem1,
Trhde, Nudt4, Cdh20, Bpifb2, Ube2w, Ier5, Slc60a1, LOC102723903, Pou4f2, Banf2, Fam163b, Trmt9b, Xrcc3, Tox, Loxl4, Igsf21, Elf2, Ccdc86, Dhtkd1, Rai14, Zbtb33, Lpcat3, Opalin, Btg2, Doc2a,
Hs3st2, Pip5k1c, Tle1, Noazfp, Cuzd1, Pde1a, Zbtb16, Btbd10, Abra, Scai, Prkag2, Hivep1, Myadm, Kcnip3, Junb, Gosr1, Ppid, Bcl11a, Pou5f2, Kcnd1, Kat14, Il1f10, Tle4, Gpr83, Ccn1,
Twf2, Csrp1, Smap1, Cercam, Nr3c1, Synj2, Ndst1, Dtwd1, Nrp1, Zdhhc9, Limch1, Pgm2, Cdc25c, Mdga2, Cplx3, Cibar1, Serpini1, Fgd5, Hoxd13, Xab2, Arl13a, Gdf7, Sdk2, Atp8b2, Adgra1,
Hdhd5, Slamf1, Cryzl1, Trib2, Midn, Septin7, Or6a2, Hoxa5, Sytl2, Adamts4, Zscan10, Efhd2, Ddx19a, Igsf9b, Ncald, Extl1, Rxfp1, Nr2f1, Chrna5, Fhip1b, Clstn2, Adam10, Plxna3, Gng12, Atf5,
Rgs12, Mgam, Helb, Hdgf, Sstr4, Ccn3, Slc8a1, Lgals2, Satb1, Gpr82, Neurod6, Ccdc27, Trib1, Pdlim1, Dkk3, Rpgrip1, Dsc3, Nras, Llph, Rbbp4, Ldb2, Vopp1, Osbpl10, Arhgap26, Cntn3,
B3galt2

Down-regulated or lower (300):
Musk, Actr5, Gng7, Dach2, Rsu1, Tmem106c, Cspp1, Cebpg, Col6a6, She, Pcdha7, Pou2af3, Dtd1, Nat1, Tm9sf4, Megf11, Tfpi, Il17rc, Rec8, Art4, Pdk4, Jkamp, Atp11c, Ptpn13, Plekhf2,
Mgp, Hoxb6, Nek5, Tapbpl, Ppp4c, Col15a1, Pld5, Bcl2, Mcm9, Eif6, Tapbp, Zfp618, Fcf1, Gja8, Mpnd, Slc38a10, Arhgef40, Pappa2, Gli1, Isoc1, TAS2R60, Mmp11, Ttc21a, Ube2t, Notch4,
Tmem176a, Pnp, Tfap2d, Tjp3, Cdc42ep5, Olig3, Grhl2, C16ORF52, Mmp27, Agrn, Ppfia1, Sfrp2, Cdr2, Slc35d2, Kctd21, Ebf3, Pdp2, Elof1, Ccl11, Mrpl19, Tle2, Mesd, Itga10, Grb10, Ccdc51,
Ankfn1, SULT1C3, Peg10, Klhdc8b, Clrn3, Adgrf5, Timm23, Nfatc1, Adhfe1, Hsd17b2, Grid2ip, Rtn4ip1, Rtl3, Zfp69, Dlk1, Nxnl2, Pudp, Dpm3, Spata16, Cyb5d1, Scpep1, Txndc5, Txnip, Dscam, Capn9,
Zfp217, Rag2, Zmpste24, Uggt2, Pkd1l1, Got1l1, Ublcp1, Zfp521, Bcl2l12, Efhc2, C15ORF26, Zbtb49, Alkbh1, Tbc1d10c, Lancl3, Eif2b3, Polr2b, Rasip1, Myc, Zfp462, Hacl1, Zbtb24, Mylk, Axin1, Nsun4,
Tgds, Plaat1, Cdkal1, Atoh1, NAT6, Mgarp, Tyw3, Dhrs13, Samhd1, Zfhx4, Ccdc34, Tcf21, Spast, Vav1, Mip, Cd5l, Dnajb4, Zfhx3, Mcm8, Dnajc25, Tmc4, Lrrc27, Ddx3y, Kbtbd3, Morc4,
Steap3, C9ORF85, Mycbpap, Calr3, LOC101929469, Xpc, Smpd2, Zdhhc22, Plpp4, Kif12, Kera, Krt17, Dck, Tbx2, Sema3d, Glra1, Ints2, Insl5, Cst8, Tbxas1, Col9a1, Slc25a25, Hlx, Gpx1, Fbln7,
Cep120, Derl3, Trpm5, Camk2d, Meox2, Rpp21, Vwa3a, Ifit1, Nubp2, Bmx, Gemin5, Poldip3, Tgfbr2, Dennd2c, Zfp608, Lat2, Iqcj, C20ORF96, Entpd2, Tmem145, Mmp7, Alppl2, Usp18, Ece2, Idh2,
Gpr153, Fggy, OR13C8, Ift52, Lrch1, Ostc, Decr1, Capn5, Fmnl3, Rc3h1, Hpn, Lrrc49, Pkd2l2, Nrip2, Slc67a2, Timp3, Tmem171, Bbox1, Hcn3, Itgb1bp1, Zfand2a, Tnn, Abcc12, Dnajc19, Birc5,
Mmp15, Nid2, Upk1b, Lipt2, C10ORF11, Asf1b, Ptbp2, Ppih, Scn10a, Col9a2, Il4, Tafa5, Trip11, Tex261, C16ORF54, Pcsk6, Dnmt3b, Eno4, Spp1, Ttll9, Ngb, Wdfy4, Dcaf10, Zbtb7c, Lmcd1,
Ctsk, Cd53, Batf, Nsrp1, Srd5a3, Liph, Gpx2, Vasp, Hpcal1, Rasa4, Myo3b, Snapc2, Cd300lg, Sdc2, Irx4, Pigv, Sdcbp2, Sigirr, Mpzl3, Tpcn2, Riok1, Scara5, Rpp30, Styxl1, Zdhhc19,
Top3a, C1ql4, Amy2b, Chrm5, Ifnk, Parp16, C20ORF141, Art3, Hck, Nanp, Gnb3, Gkap1, Adam28, Xirp2, Ufsp1, Exosc3, Itpkb, Creb3l1, Tnip3, Sparc, Msl1, Arvcf, Ccr2, Trpm3, Masp2
